Organism: Mus musculus
Source: MSigDB 2026.2.Mm, Mammalian Phenotype Ontology

Members (16):
Dmd, Cacna1c, Cacna1s, Tmem241, Slc6a8, Ppard, Eef1d, Kcnj11, Cap2, Chst14, Mss51, Slc25a25, Gyg1, Cox7a2l, Pygm, Sgcd

Set: MP_DECREASED_AEROBIC_RUNNING_CAPACITY
reduced ability to run at defined speeds and/or distances compared to controls
Exact source: MP:0003061
